# gdf3

Organism: Danio rerio
Source: FishEnrichr library GO Biological Process 2018
Set type: genes annotated to a Gene Ontology biological process

Genes (53):
ache, appb, atoh1a, atp2b1a, atp8a2, bicdl1, camsap1b, ccsapa, ccsapb, cdc42, chd7, diras1a, diras1b, exoc5, foxi1, frya, fryb, fryl, gpm6aa, gpm6ab, irx4a, mapk8b, maptb, mcoln1a, mcoln1b,
neurog1, nptx2a, nptx2b, nptxra, nptxrb, nr4a2a, olig2, ppp1r9ba, ppp1r9bb, prmt8b, rest, rp1l1a, rp1l1b, samd14, si:dkey-237h12, si:dkey-34l15, skia, skib, skor1a, skor1b, skor2, slc25a46, stmn4l, stmnd1, supt5h,
vegfba, washc5, zc4h2
